# GOBP_MAINTENANCE_OF_PROTEIN_LOCATION

Organism: Homo sapiens
Source: MSigDB 2026.2.Hs, GO biological process

maintenance of protein location

Members (49):
SUN1, KDELR1, FAM76B, SKP1, PML, SORL1, HK1, ARL2BP, SUPT7L, HNRNPU, RANGAP1, HK2, PDIA2, SP100, TAF3, HSPA5, TOPORS, CHRD, OS9, ERLEC1, SYNE1, MORC3, ARL2, CD4, SUN2,
KDELR2, MDFI, PARK7, CAV1, SRGN, INSIG1, TAF8, RIT2, AKT1, PINK1, KDELR3, TSPO, ANK3, RER1, BBS4, GOLPH3, COG7, GPAA1, INSIG2, PKP2, CCDC88A, FREY1, PGR, BARD1

Exact source: GO:0045185
